Set: Lung v1-L2-Adventitial Fibroblast
Species: Homo sapiens
Database: Enrichr library Azimuth 2023
Set type: marker genes of a cell type
Resource: https://azimuth.hubmapconsortium.org/

Genes (9):
- USP53 (ubiquitin specific peptidase 53)
- SCARA5 (scavenger receptor class A member 5)
- LAMA2 (laminin subunit alpha 2)
- CCDC80 (coiled-coil domain containing 80)
- DCN (decorin)
- PIK3R1 (phosphoinositide-3-kinase regulatory subunit 1)
- SFRP2 (secreted frizzled related protein 2)
- IGFBP6 (insulin like growth factor binding protein 6)
- C3 (complement C3)
